Organism: Mus musculus
Source: DIANA-TarBase v9

Targets supported by HITS-CLIP (19):
Cip2a, Crk, Ddx39a, Eif4g2, Eng, Fosl2, Ilkap, Leprotl1, Mob4, Pigm, Pttg1ip, Raph1, Rnf111, Scaf1, Scyl2, Sertad2, Sptbn1, Ube2b, Zfp598

microRNA: mmu-miR-6397
